Kinase: INSRR (insulin receptor related receptor)
Species: Homo sapiens
Database: KEA3, HIPPIE library
Content: binding partners from HIPPIE

Interacting proteins (11):
EGF, HSP90AA1, KRT27, STYX, GRIK5, INSR, CTDSP2, HSP90AB1, SOS1, PIK3R3, PIK3R1
